Organism: Homo sapiens
Source: Probes & Drugs

Targets (4):
- MAPT (microtubule associated protein tau): biochemical pActivity 4.85
- HSF1 (heat shock transcription factor 1): cellular pActivity 4.38
- RORC (RAR related orphan receptor C): biochemical pActivity 4.45
- DYRK1A (dual specificity tyrosine phosphorylation regulated kinase 1A): biochemical pActivity 5.33

Compound: WAY-651814
